Organism: Homo sapiens
Source: Harmonizome dataset GeneRIF Biological Term Annotations
Set type: biological term
Association: gene-biological term associations from literature-supported statements describing functions of genes
Measurement: association by literature curation

Genes (409):
ABI1, BST2, CLCN1, AGTR1, RET, CHRNA7, CCND1, GHRH, IGF2, MIF, ICAM1, EZH2, TBX21, ATP2A2, ASXL1, IL33, DYNC1H1, NR1I3, IFIH1, MIR26A1, CMTM7, F8, IL23A, NOD2, FUT4,
CXCL12, NTF3, BRCA1, TRAF3IP2, FCGRT, CD63, SLC6A4, AKT1, MYB, SNCAIP, IGL, CMTM4, CD14, CMTM8, IL37, MME, PTPN11, PEX19, PVR, HSPG2, ABCB1, NBR1, IGLC2, SLC10A1, IDO1,
CASP2, SDC1, HLTF, ADM, F10, MOG, CP, NOTCH2, IL12A, CYP2C9, KCNB1, CASP8, AQP4, UNG, MTOR, CCL2, PARP1, FASLG, RUNX3, FNDC5, PIKFYVE, SERPINA10, CFLAR, TLR9, PINK1,
RTN4, ASIC3, LIF, ENAH, ITGA2, MUC17, C3, GADD45A, CXCL10, CXCR3, TRPC6, SLC6A3, SNAI1, PRNP, NSA2, IL17A, OXTR, MIR145, IL18, ITGB6, F9, F3, NFE2L2, ADIPOQ, IL15,
NOD1, RHOA, NOTCH3, CDC42, FTO, ZEB2, IFNG, OXT, PRDX3, NAMPT, BAX, CCR5, MBP, GSK3B, POMC, MB, TNFRSF14, CSF1, IRF1, SYN1, SOX17, IL33R, HAVCR1, TGFB1, B2M,
ABCC1, GHRL, POU5F1, RAPSN, AQP3, CYP21A2, GHRHR, MEFV, GNRHR, DMD, HEPH, IL11, PYCARD, DIABLO, MAOA, LHCGR, ENPP3, MANF, DYRK1A, CKB, GCNT3, NOTCH1, ROCK1, ANGPTL1, AKT3,
VEGFA, BCHE, MMP9, IDE, CLDN3, LEP, PHOX2B, BLOC1S1, CMTM2, CCND2, MPL, FYN, ITGAM, MYC, MIR155, ERBB2, ANKH, RELA, JPH3, FOXO3, MIR126, SLC6A10P, IL6, NLRP1, MIR21,
FOXA2, PRCP, TRPV1, CUBN, MAP3K7, STMN1, HABP2, CD68, DRD2, TLR4, CHIA, GH1, VASP, GDF15, PROM1, ATP6AP1, GLP1R, AKT2, IL25, FABP3, C19orf33, CD34, EPO, HSP90AA1, DEFB103B,
ESD, ABCB4, CMTM6, CXCR4, HCN1, SLC2A4, IL1RN, CASP1, CERS6, CSPG4, IL1B, SLC3A2, MIR200A, HSPA8, CMTM1, CAV1, EEF1A1, MYH9, F5, KCNA3, SCN1B, SEMA3F, APP, SLAMF1, KCNA4,
ITGA4, ANXA2, ITGB1, MYD88, LGALS2, MMP2, SAA1, NUPR1, CXCL8, APOE, MYLK, OLR1, TALDO1, IL12B, CTNNB1, F2RL1, STAT3, CTSD, PRDX5, MUC4, AP3B1, CD28, NEB, APOA1, IL5,
NTRK2, PDPN, NUP88, CD247, PLA2G2A, HGF, NFATC1, FZD1, HLA-A, TRIM63, SRC, TAP1, HSPA1A, FGFR4, MST1R, PTGES, CDH13, RUVBL2, IRAK4, ANGPT1, IL10, CAMP, IAPP, TLR3, VDAC1,
HIPK2, CMTM5, SOD1, IKZF1, ADRB1, SELL, INHBA, ING1, LUM, SCN5A, PGAM5, CYP11B1, CD1D, CMTM3, PRKCB, PTGER4, NEWENTRY, PRKN, FGF2, MEP1A, EDNRB, CCN4, DPP4, BDNF, SNCA,
FBP1, HMGB1, SMAD7, TTR, UTS2, SHH, WRN, MCHR2, CCR1, FOXA1, LRP2, TAP2, PTEN, SPP1, CA9, MMP12, TLR2, SUOX, MECP2, MAPK14, AGT, LOXL2, CTLA4, IL16, COMT,
NBN, FADD, CILP2, OPRM1, SLAMF6, THRB, APOH, FOXP2, TTN, NR5A2, RUVBL1, TP53, CD24, PPARGC1A, AREG, RSAD2, MIR326, KPNA2, ITGAL, FTMT, CDKL5, CHRM3, TF, ABCG2, HIF1A,
AQP1, CTNND1, MYBBP1A, BID, UGT1A1, CD40LG, TCF7L2, GNRH1, FABP1, S100A7, IGF1, WNT3A, HCN2, BIRC5, EPOR, BECN1, MDM2, PLG, FKBP1A, SEMA3A, TGFB3, GAL, PON1, TBC1D1, HTT,
NOS3, TNF, ALB, TRPM4, SMAD1, CYP2D6, SERPINC1, STAT5A, IRS2, NPR1, FSHR, PLA2G2F, MYCN, ADGRE5, SERPINA1, NR3C2, KLK10, PGK1, CD40, CYP11B2, RUNX1, CYP3A4, IKBKB, MCM7, IGF2R,
ATP7A, IL17F, CCL3L1, TSHR, PTGER2, HDAC6, NR2F1, BMI1, MMP1

Set: experimental
